# Unclassified carboxylic ester hydrolases (CEBH-U)

Organism: Drosophila melanogaster
Source: FlyBase gene groups

Members (8):
CG3184, CG5068, sfl, PGAP1, CG5377, Notum, Ace, Pgls

Identifier: FBgg0001375
Parent terms: subgroup of Carboxylic ester hydrolases (CEBH)
